# H3K4me3 C2C12 mm9

Organism: Mus musculus
Source: Enrichr library ENCODE Histone Modifications 2015
Set type: genes marked by a histone modification in a cell type, from ChIP-seq
Resource: http://genome.ucsc.edu/ENCODE/downloads.html

Genes (2000):
0610030E20Rik, 0610038B21Rik, 0610040B10Rik, 1110038F14Rik, 1110059G10Rik, 1500015A07Rik, 1700001G17Rik, 1700003D09Rik, 1700003E16Rik, 1700012D01Rik, 1700022H16Rik, 1700034H15Rik, 1700065D16Rik, 1700066M21Rik, 1700084E18Rik, 1700113A16Rik, 1700120C14Rik, 1810009A15Rik, 1810010H24Rik, 1810014B01Rik, 1810030O07Rik, 1810034E14Rik, 1810044D09Rik, 2210016L21Rik, 2210408I21Rik,
2310001H17Rik, 2310010J17Rik, 2310034G01Rik, 2310068J16Rik, 2610005L07Rik, 2610020C07Rik, 2610306M01Rik, 2610507I01Rik, 2700069I18Rik, 2810001G20Rik, 2810021J22Rik, 2810025M15Rik, 2810408M09RIK, 3010001F23Rik, 3110001I22RIK, 3300002I08Rik, 4921536K21Rik, 4930453N24Rik, 4930483J18Rik, 4930503L19Rik, 4930513N10Rik, 4930528A17Rik, 4930563E22Rik, 4930578M01Rik, 4930593A02Rik,
4931414P19Rik, 4933404O12Rik, 4933405D12Rik, 4933421O10Rik, 4933427E11Rik, 4933431E20Rik, 5730408K05Rik, 5730455P16Rik, 6330418K02Rik, 8430429K09Rik, 9230116N13Rik, 9330020H09Rik, 9330151L19Rik, 9330159M07Rik, 9430038I01Rik, A230020J21Rik, A230028O05Rik, A330041J22Rik, A330069E16Rik, A630072M18Rik, A730017L22Rik, A730020E08Rik, A930001C03Rik, A930005H10Rik, A930012L18Rik,
Aak1, Aamdc, Aar2, Aars2, Aasdh, Abca2, Abca8b, Abcb10, Abcc10, Abcd3, Abhd14b, Abt1, Acad11, Acap3, Acbd4, Acd, Acox3, Acsf2, Acsf3, Actr1a, Actr6, Acvr1b, Acvr2b, Acyp2, Adgre5,
Adgrg6, Adora2b, Adprh, Adprm, AF357399, Agbl5, Agk, Agl, Ago3, Agrn, Ahctf1, Ahsa1, AI462493, AI597468, AI597479, AI987944, AK129341, Ak3, Akr7a5, Aldh18a1, Aldh5a1, Aldh9a1, Alg14, Alkbh3, Als2,
Amacr, Anapc15, Anapc7, Ang, Ankle2, Ankrd12, Ankrd13c, Ankrd26, Ankrd28, Ankrd42, Ankrd44, Ap1g2, Ap1s3, Ap3b1, Ap3s1, Ap3s2, Ap4b1, Ap5b1, Apbb3, Apmap, Apobec1, Aptx, Aqp11, Arap1, Arf3,
Arfgap1, Arfgef1, Arfip1, Arfrp1, Arhgap1, Arhgap18, Arhgap21, Arhgef17, Arhgef18, Arid3a, Arl1, Arl6, Arl6ip6, Armc1, Armc5, Armc9, Armcx5, Arpin, Arrb1, Dok1, Asah1, Asb13, Ascc1, Ascc3, Asnsd1,
Asrgl1, Asxl1, Atad1, Atf1, Atf6, Atg10, Atg101, Atg13, Atg4c, Atn1, Atp13a2, Atp5mk, Atrn, Atrnl1, Atxn2l, Atxn7l1, AU040320, AU041133, AV039307, Aven, Azin1, B230217C12Rik, B3gnt2, B4galt1, B4galt2,
Bad, Bag2, Bag4, Banf1, Baz2a, Bbof1, BC003965, BC023829, BC026590, BC030336, BC037034, BC048403, BC049715, BC052040, Bccip, Bcl6b, Bcl7b, Bcr, Bicc1, Bin3, Blcap, Bloc1s3, Blvra, Bmper, Bmpr2,
Bms1, Bnc2, Bod1, Bola2, Borcs7, Brca2, Brd2, Brd8, Brf2, Brix1, Brms1, Brsk1, Btbd10, Btbd2, Btd, Bub1, Bud23, Bysl, Bzw1, C030037D09Rik, C1d, C2cd2, C920021L13Rik, C9orf72, Cacnb1,
Cacnb3, Cage1, Calcrl, Camta2, Caprin2, Capza1, Carinh, Carmil1, Cast, Cat, Cbll1, Cbx7, Cby1, Cc2d1a, Ccbe1, Ccdc102a, Ccdc12, Ccdc124, Ccdc127, Ccdc134, Ccdc137, Ccdc163, Ccdc28a, Ccdc28b, Ccdc30,
Ccdc39, Ccdc43, Ccdc86, Ccdc91, Ccl7, Ccne2, Ccng2, Ccnt1, Ccp110, Cdadc1, Cdc14a, Cdc25c, Cdca3, Cdca5, Cdca7l, Cdh18, Cdh24, Cdk10, Cdk5rap1, Cdk8, Cdkl2, Cdkn2c, Cebpz, Cebpzos, Cenpf,
Cenpk, Cenpl, Cenpm, Cep104, Cep120, Cep68, Cep72, Cep76, Cep78, Cep83, Cept1, Cers2, Cetn4, Cfap299, Cfap68, Cgrrf1, Chac2, Chchd2, Chd9, Chek1, Chfr, Chid1, Chn1, Chn2, Chpt1,
Chrac1, Chrnb1, Chst3, Chtf8, Churc1, Ciao2b, Ciapin1, Cilk1, Cip2a, Ciz1, Clasp1, Clasp2, Clcf1, Cldn23, Clhc1, Clic1, Clock, Clptm1, Clspn, Cltb, Cmss1, Cnbd2, Cnot2, Cnppd1, Cntrob,
Coa6, Cobll1, Cog1, Cog5, Cog8, Col4a1, Col4a2, Col7a1, Commd10, Commd2, Cope, Cops3, Cops7a, Cops7b, Copz2, Coq3, Coq7, Coq9, Cox10, Cox15, Cpe, Cplane2, Cpne2, Cpne8, Cpq,
Cpsf2, Cpsf4, Cpsf7, Crat, Crebl2, Crnde, Crnkl1, Cry1, Cryz, Cryzl1, Csk, Csnk2a1, Cspp1, Cstad, Ctdp1, Scp2, Ctdsp2, Ctnna3, Ctso, Ctsz, Ctu2, Cuedc1, Cutc, Cwc27, Cyb561, Cyb561a3,
Cyb561d1, Cyb5r4, Cyp20a1, Cyp2u1, Cyp39a1, Cyp4f41-ps, Cystm1, Czib, D030025P21Rik, D030040B21Rik, D030056L22Rik, D3Ertd751e, D630045J12Rik, Dagla, Dand5, Dbnl, Dcaf11, Dclre1b, Dcps, Dctn4, Dcun1d5, Dcxr, Ddx31, Ddx49, Ddx5,
Ddx54, Ddx55, Ddx60, Decr1, Decr2, Dele1, Dennd4a, Dennd6b, Desi1, Cit, Dhfr, Dhodh, Dhrs3, Dhrs4, Dhrs7, Dhx38, Dicer1, Dis3l2, Dixdc1, Dlat, Dlec1, Dleu2, Dlg1, Dlx1, Dmac2,
Dmac2l, Dna2, Dnaaf10, Dnai4, Dnaja2, Dnaja4, Dnajc12, Dnajc18, Dnajc27, Dnajc4, Dnajc5, Dnajc7, Dnase1l1, Dnase2a, Dnlz, Dnmt3b, Dnttip1, Dock5, Donson, Dpagt1, Dpcd, Dph5, Dpm1, Dpp7, Dram2,
Drc3, Drc8, Drosha, Dscc1, Dsn1, Dst, Dtx3, Dtx3l, Dus4l, Dusp14, Dusp18, Dusp9, Dynlt1b, Dyrk3, Dzip3, E130102H24Rik, E130304I02Rik, E530011L22Rik, Eaf1, Ears2, Ecd, Echdc1, Echdc2, Echdc3, Ecsit,
Edf1, Eef1akmt1, Eef1b2, Efcab7, Efemp2, Efl1, Efna5, Egr1, Egr2, Ehbp1, Eif1a, Eif1ad, Eif2ak1, Eif2b4, Eif2b5, Eif3i, Elac1, Elp1, Emc3, Emc4, Emc7, Eml2, Endod1, Engase, Enkur,
Eno2, Eno4, Entpd4, Entpd5, Entr1, Eogt, Eola1, Epc1, Epg5, Ephb6, Epop, Eps8, Eral1, Erap1, Ercc1, Ercc3, Ereg, Erh, Eri2, Erp44, Esf1, Ewsr1, Exd2, Exo1, Exo5,
Exoc2, Exoc3, Exoc8, Exosc4, Exosc7, Exosc8, Exosc9, Ezh1, F730043M19Rik, Fahd2a, Fam114a1, Fam114a2, Fam117a, Fam120a, Fam131b, Fam149b, Fam161b, Fam162a, Fam171b, Fam174c, Fam20c, Fam216a, Fam229b, Fam237b, Fam53b,
Fancc, Fancd2, Fancf, Fancg, Fanci, Fancl, Fbxl16, Fbxl18, Fbxl19, Fbxl20, Fbxl3, Fbxl6, Fbxl8, Fbxo17, Fbxo32, Fbxo43, Fbxo8, Fbxw2, Fchsd1, Fcsk, Fdxacb1, Fen1, Ferry3, Fez2, Fgfr1op2,
Fhod3, Fig4, Firre, Fkbp14, Fkbp1b, Fkbp2, Fkrp, Flii, Fnip2, Fos, Foxj2, Foxo4, Frat2, Frs3, Fst, FUT10, G0s2, Gabarap, Gabpa, Gadd45gip1, Galnt10, Gan, Ganc, Gata3, Gatc,
Gba2, Gbe1, Gbp2, Gbp7, Gcc2, Gdpd1, Gemin2, Gfer, Gfm2, Ggact, Ggcx, Ggnbp2, Ghdc, Gins1, Gk5, Gkap1, Glg1, Glmn, Glod4, Glrb, Gls2, Glt28d2, Glt8d1, Gm10052, Gm10433,
Gm10548, Gm10549, Gm10778, Gm10785, Gm10941, Gm11110, Gm12359, Gm15612, Gm15663, Gm16386, Gm16677, Gm16861, Gm16897, Gm20257, Gm2518, Gm3604, Gm4262, Gm5113, Gm5643, Gm6981, Gm9776, Gm9958, Gmeb2, Gmnn, Gmpr2,
Gnl1, Gnl3, Gnpnat1, Gnptg, Golga1, Golm1, Gorab, Gosr2, Gpalpp1, Gpam, Gpat3, Gpatch2, Gpatch3, Gphr, Gpn2, Gpr135, Gprasp1, Gps2, Grin2d, Grk5, Grpel2, Gsdmd, Gsdme, Gspt2, Gsta4,
Gstcd, Gsto1, Gsto2, Gt(ROSA)26Sor, Gtf2a1, Gtf2h1, Gtf3c2, Gtf3c4, Gtf3c6, Gtpbp3, Guk1, H1f10, H1f4, H4c12, H4c16, Hacd1, Hacd4, Hacl1, Hadhb, Hars1, Hars2, Haus2, Hdac10, Hdac3, Hdhd3,
Hdhd5, Hdlbp, Helq, Helz2, Hey1, Hhex, Hhipl1, Higd2a, Hint3, Hirip3, Hmbox1, Hmgxb3, Hnrnpa1, Hnrnpr, Homer1, Homez, Hotair, Hoxa13, Hoxa4, Hp1bp3, Hps4, Hsd17b11, Hsf1, Hspa4l, Hspbap1,
Htatsf1, Htr1b, Hyal2, Hyal3, Hycc2, Iba57, Ibtk, Idh3b, Idi1, Ids, Idua, Ifi211, Ift172, Ift22, Ift38, Ift52, Ift56, Ift70a1, Ift70b, Ift88, Igf1r, Igfbp4, Igsf9, Il10rb, Il6ra,
Ing3, Ino80, Ino80b, Ino80d, Ino80dos, Inpp5b, Insyn1, Ints11, Ints13, Invs, Ipo8, Iqcb1, Iqck, Iqgap3, Irak1bp1, Irf2bp2, Irf7, Irs2, Isg20l2, Isoc1, Isyna1, Itfg1, Itgb7, Jarid2, Jmjd1c,
Kank3, Kansl1l, Kansl2, Kat5, Kat6b, Kat7, Katnal1, Kbtbd4, Kcnab3, Kcnmb4, Kdm2b, Kdm4a, Kdm8, Khk, Kif13a, Kif15, Kif17, Kif20a, Kif26b, Kifc2, Sco1, Kiz, Klf10, Klf11, Klhl12,
Klhl17, Klhl18, Klhl2, Klhl36, Kmt2c, Kpna1, Kptn, Krit1, Kyat1, Kyat3, L2hgdh, L3hypdh, Lacc1, Laptm4a, Large1, Larp1b, Larp7, Lclat1, Ldah, Ldb1, Ldlr, Lekr1, Leng1, Leprotl1, Letmd1,
Lhx2, Lig3, Limd2, Lin9, Lipg, Llgl1, Lmbr1, Lmbrd1, Lmf2, Loxl4, Lpar2, Lpcat3, Lpin1, Lpin2, Lrba, Lrch2, Lrguk, Lrif1, Lrp10, Lrp11, Lrp12, Lrpap1, Lrr1, Lrrc1, Lrrc27,
Lrrc41, Lrrc42, Lrrc46, Lrrc75a, Lrrc8a, Lrrc8d, Lrrcc1, Lrrk1, Lrsam1, Lsg1, Lsm1, Lsm7, Lurap1, Ly96, Lyar, Lyrm1, Lyrm2, Lyrm7, Lyrm9, Lysmd3, Lzic, Mad1l1, Mad2l2, Maip1, Malt1,
Man1a2, Man2a1, Man2b1, Man2b2, Man2c1, Manba, Manea, Map2k5, Map3k6, Map3k7, Mapkbp1, Mapre2, Mapre3, Marchf11, Marchf2, Marchf6, Marchf7, Marcks, Mars1, Masp1, Matcap1, Mau2, Mbd6, Lpcat4, Mccc2,
Mcoln1, Mcrs1, Mdh2, Me2, Me3, Med1, Med11, Med20, Med25, Med26, Med28, Med30, Mef2a, Meis2, Memo1, Mertk, Mettl1, Mettl15, Mettl17, Mettl21a, Mettl25b, Mettl26, Mettl4, Mex3a, Mfap3,
Mgst3, Mib2, Micos10, Mief1, Mier1, Mif, Mif4gd, Mindy1, Mir125b-1, Mir132, Mir142, Mir1894, Mir1907, Mir1932, Mir1934, Mir196b, Mir199a-1, Mir212, Mir219a-1, Mir301b, Mir345, Mir34b, Mir423, Mir484, Mir5100,
Mir5121, Mir5132, Mir5136, Mir574, Mir762, Mirlet7i, Mis18a, Mitd1, Mix23, Mknk1, Mlh3, Mllt11, Mllt6, Mlst8, Mlx, Mmgt2, Mmp28, Mnt, Mob3c, Mocos, Mgat2, Mon1a, Morf4l1, Mospd3, Pfn2,
Mphosph9, Mpv17, Mras, Mrm2, Mrm3, Mrpl1, Mrpl13, Mrpl30, Mrpl39, Mrpl41, Mrpl43, Mrpl46, Mrpl52, Mrpl53, Mrpl54, Mrpl55, Mrps11, Mrps18a, Mrps18c, Mrps23, Mrps7, Mrtfa, Mrtfb, Mrto4, Msrb2,
Msrb3, Msto1, Mtbp, Mtcl3, Mterf3, Mterf4, Mtf1, Mtif2, Mtmr2, Mto1, Mtrex, Mtx1, Myl12b, Myl6, Myo19, Myo6, Mysm1, Mzt2, Naa50, Naaa, Nacc2, Nae1, Naf1, Nagk, Naglu,
Nat8f1, Nbea, Ncapd3, Ncaph2, Ncbp2, Ncbp2as2, Ncdn, Nck1, Ncoa7, Ndor1, Ndufa1, Ndufa11, Ndufa7, Ndufa9, Ndufaf1, Ndufaf3, Ndufaf5, Ndufaf7, Ndufb3, Ndufs1, Ndufs3, Ndufs6, Nedd8, Nek9, Nemf,
Neo1, Neurl1a, Neurl2, Nfkbiz, Nhlrc3, Nicn1, Nip7, Nipa1, Nipal3, Nipbl, Nit1, Nkrf, Nme4, Nme6, Nmnat2, Nmt1, Nnt, Nod1, Nol10, Nol3, Nol4, Nop16, Nos1ap, Nox4, Nphp1,
Nphp4, Npr2, Npr3, Nqo2, Nr1d2, Nr2c1, Nr2f1, Nrep, Nsa2, Nsl1, Nsmce1, Nsmce2, Nsrp1, Nsun6, Nsun7, Nt5c, Nt5m, Nthl1, Ntn1, Nubp1, Nudt1, Nudt14, Nudt9, Nuf2, Nufip1,
Nup37, Nxpe3, Ocel1, Ogfod2, Opa3, Orai2, Orai3, Orc5, Orc6, Ormdl1, Osbpl7, Osgep, Osgepl1, Osr2, Oxr1, P2rx4, P4ha2, P4htm, Pabir2, Pak1ip1, Pak3, Pald1, Pan3, Pappa, Pard6a,
Pard6b, Parp12, Parp14, Parp4, Parpbp, Paxip1, Pbld2, Pbx3, Pbx4, Pccb, Pced1a, Pcgf1, Pcmtd2, Pcsk7, Pcyt1a, Pdcl, Pde4a, Pde6d, Pdf, Pdik1l, Pdss1, Pdss2, Peg13, Peli2, Pelo,
Pex11a, Pex12, Pex13, Pex3, Pex39, Pex7, Pfdn1, Pfdn2, Pgap1, Pgap2, Pgap3, Pgghg, Pgls, Phf10, Phf19, Phf2, Phf21a, Phf21b, Phgdh, Phka1, Phka2, Phkb, Phospho1, Phospho2, Phtf1os,
Phyh, Phykpl, Pi4ka, Pibf1, Pick1, Pidd1, Pigb, Pigbos1, Pigg, Pigh, Pigo, Pigt, Pigu, Pigv, Pigw, Pimreg, Pink1, Pisd-ps1, Pisd-ps2, Pisd-ps3, Pitpnm1, Pkd2l2, Pkp1, Plaa, Plagl2,
Plcd3, Plcl2, Pld2, Plekhb2, Plekhh1, Plekhj1, Plekhm1, Plekhm3, Plgrkt, Plin2, Plxna3, Pmpca, Pnisr, Pno1, Pnpt1, Pofut1, Pofut2, Pogk, Polb, Poldip2, Pole2, Pole3, Poll, Polr1c, Polr1h,
Polr1has, Polr2d, Polr2f, Polr2i, Polr2k, Polr3b, Polr3f, Polr3g, Pomt1, Pomt2, Pop4, Pop5, Popdc3, Porcn, Ppcs, Ppdpf, Pphln1, Ppil3, Ppil4, Ppil6, Ppip5k2, Ppm1b, Ppm1g, Ppp1r12a, Ppp1r13l,
Ppp1r14b, Ppp2r1b, Ppp2r3c, Ppp3cc, Ppp4r1, Ppp5c, Ppp6r1, Ppp6r2, Ppt1, Ppwd1, Prdm11, Prelid1, Prepl, Prkacb, Prkdc, Prmt2, Prmt7, Prorp, Pros1, Prpf31, Prpf6, Prr3, Prss23, Prtg, Psen2,
Pskh1, Psma5, Psma7, Psmb5, Psmc3ip, Psmd2, Psme1, Psmg2, Psmg4, Ptcd1, Tep1, Ptges3l, Ptgfrn, Ptpa, Ptpn21, Pttg1, Pura, Purg, Pvr, Pxmp4, Pygo2, Qrfp, Qrsl1, Qser1, Rab10os,
Rab13, Rab24, Rab33b, Rab3d, Rab3ip, Rab4a, Rab7b, Rabgap1, Rad1, Rad51c, Rad52, Rad54b, Raet1a, Ramac, Ranbp2, Ranbp6, Rapgef3, Rapgef6, Rassf1, Rassf5, Rb1, Rb1cc1, Rbbp5, Rbfa, Rbks,
Rbl1, Rbm18, Rbm20, Rbm4, Rbm43, Rce1, Reck, Reep3, Reps1, Rer1, Retreg1, Rex1bd, Rexo4, Rexo5, Rfx3, Rgl2, Rgp1, Rgs10, Rgs12, Rhod, Rhog, Rictor, Rin2, Rin3, Riok1,
Riox1, Ripk1, Rmi2, Rmnd5b, Rnase4, Rnf113a1, Rnf135, Rnf138, Rnf139, Rnf166, Rnf185, Rnf20, Rnf214, Rnf25, Rnf26, Rnf6, Rnpepl1, Ropn1l, Rpap3, Rpf1, Rpl18a, Rpl24, Rpl36al, Rprd1b, Rps10,
Rps13, Rps19bp1, Rps25, Rps26, Rps28, Rps6kb2, Rpusd3, Rpusd4, Rragc, Rras, Rreb1, Rrn3, Rrp12, Rrp15, Rsbn1, Rsl1d1, Rsph3b, Rspo3, Rsrc1, Rtn4ip1, Rubcnl, Rufy1, Rundc1, Rusc1, Rusc2,
Rwdd2b, Rxrb, S1pr1, Sar1b, Sart3, Sass6, Saxo2, Sbf1, Sbno1, Scaf8, Scamp1, Scand1, Scaper, Scarna17, Scarna2, Sclt1, Scly, Sco2, Sdf2, Sdha, Sec11a, Sec23b, Sec24b, Sec61a1, Sec61g,
Selenom, Sema6d, Sephs2, Sepsecs, Septin10, Septin2, Serf1, Serp2, Serpinb6a, Serpinb9, Serpini1, Sesn1, Setd1a, Setd4, Sf3a2, Sf3b3, Sap130, Sf3b4, Sfxn3, Sgms1, Spp1, Sgsh, Sh2b1, Sh3bgrl2, Shisa5, Shpk,
Sir2l1, Slc10a7, Slc12a2, Slc12a6, Slc12a9, Slc16a1, Slc18a1, Slc18b1, Slc22a15, Slc25a12, Slc25a15, Slc25a20, Slc25a39, Slc25a42, Slc26a11, Slc26a2, Slc33a2, Slc35a1, Slc35a3, Slc35a4, Slc35d1, Slc35d2, Sat2, Slc39a7, Slc40a1,
Slc41a2, Slc43a2, Slc49a4, Slc4a11, Slc4a1ap, Slc50a1, Rft1, Slc52a2, Slc5a6, Slc60a2-ps2, Slc66a1, Slc7a6os, Slc9a2, Slc9a8, Slc9d1, Slf1, Slfn3, Slx1b, Slx4ip, Slx9, Smarcd1, Smarcd3, Smg5, Smg9, Smim15, Smim30,
Smim7, Smpd1, Smpd2, Smyd2, Snapc2, Snf8, Snhg7, Snora21, Snora31, Snora44, Snora64, Snora65, Snora70, Snora7a, Snord110, Snord15a, Snord1c, Snord2, Snord33, Snord42b, Snord43, Snord47, Snord55, Snord68, Snord73b,
Snrnp35, Snrpd2, Snx17, Snx19, Snx21, Snx4, Snx7, Snx9, Acat2, Sord, Sort1, Sos2, Sowahc, Sp1, Sp3os, Spag4, Spata6l, Spats2, Spdl1, Spire2, Spns1, Sppl2b, Spr, Spred1, Sprtn,
Spsb2, Sptlc1, Sra1, Src, Srek1ip1, Srp72, Srrd, Srsf11, Srsf9, Ss18l1, Ssh2, St13, St7l, Stam2, Stard3, Stard6, Stat5b, Steap1, Stk35os1, Stk38, Stradb, Strip2, Stx11, Stx12, Stx18,
Stx8, Stxbp2, Stxbp5, Sugp1, Sugt1, Sumo1, Sumo3, Sun1, Suox, Supt4a, Supt6, Supt7l, Surf1, Surf6, Swsap1, Sync, Syngr1, Synpo2, Tacc1, Taco1, Taf11, Taf1b, Taf2, Taf6, Tagln2,
Tapbpl, Tapt1, Tasp1, Tatdn3, Tbc1d17, Tbc1d24, Tbc1d2b, Tbc1d32, Tbcb, Tbce, Tbck, Tbp, Tcaf2, Tcf7l1, Tcp11l1, Tcp11l2, Tdp1, Tefm, Ten1, Tex26, Tex9, Tfdp1, Tfpt, Tgfa, Tgfbrap1,
Thap1, Thbd, Thoc3, Thra, Thsd7a, Thyn1, Tigd5, Timm8a1, Timmdc1, Tirap, Tlcd1, Tle2, Tlr2, Tlr3, Tlr4, Tm9sf1, Tma16, Tmbim1, Tmcc2, Tmed1, Tmed10, Tmed7, Tmem107, Tmem120b, Tmem128,
Tmem140, Tmem151a, Tmem167b, Tmem170b, Tmem177, Tmem179b, Tmem19, Tmem203, Tmem218, Tmem234, Tmem237, Tmem240, Tmem243, Tmem25, Tmem258, Tmem267, Tmem38a, Tmem39b, Tmem42, Tmem59, Tmem87a, Tmem9, Tmem9b, Tmt1a, Tmx3,
Tnfaip1, Tnpo3, Tnrc6b, Tnrc6c, Tomm22, Tomm6os, Tomt, Top1mt, Tor1aip1, Tox4, Tpgs2, Tprg1l, Trabd, Tradd, Trak2, Trappc1, Trappc10, Trappc13, Trappc4, Trappc8, Triap1, Trib3, Trim44, Trim46, Trim56,
Trip13, Trmt10a, Trmt44, Trp53inp2, Trrap, Trub2, Tsc2, Tsen2, Tspan2os, Tspyl5, Tsr1, Tsr3, Ttbk2, Ttc12, Ttc14, Ttc17, Ttc21b, Ttc28, Ttc33, Ttll5, Ttll7, Tube1, Tubg1, Tubgcp2, Tubgcp4,
Tufm, Twnk, Txn2, Txnrd3, Tyw5, U2af1l4, U2surp, Uaca, Ubb, Ube2d-ps, Ube2e2, Ube2j1, Ube2l6, Ube2r2, Ube2s, Ube2t, Ubfd1, Ublcp1, Ubqln4, Ubr5, Ubxn2a, Ubxn2b, Ubxn6, Ubxn8, Ufd1,
Ufsp2, Unc45a, Uqcc2, Uqcrc2, Urod, Uros, Use1, Usf2, Uso1, Usp10, Usp18, Usp21, Usp29, Usp4, Usp46, Utp4, Uxt, Vamp4, Vax2, Vcam1, Vcf2, Vdac1, Vgll3, Vma21, Vps13b,
Vps26b, Vps26c, Vps35, Vps37a, Vps37c, Vps41, Vps53, Vps72, Vsig10, Vwa8, Washc5, Wdr27, Wdr31, Wdr45, Wdr45b, Wdr46, Wdr5, Wdr54, Wdr6, Wdr70, Wdr74, Wdr75, Wdr83, Wdr90, Wipi2,
Wnt10b, Wwc1, Wwp2, Xaf1, Xpo4, Xpo7, Xrcc2, Rad51, Xrn1, Yaf2, Yeats4, Yes1, Yipf1, Yipf2, Yipf3, Ypel1, Ythdc2, Ywhaq, Zbed3, Zbed6, Zbtb1, Zbtb11os1, Zbtb14, Zbtb17, Zbtb2, Zbtb22,
Zbtb24, Zbtb26, Zbtb34, Zbtb37, Zbtb42, Zbtb45, Zbtb49, Zbtb6, Zbtb8os, Zc2hc1c, Zc3h12c, Zc3h6, Zc3hc1, Zc4h2, Zcrb1, Zdhhc17, Zdhhc2, Zdhhc3, Zdhhc4, Zdhhc6, Zdhhc7, Zdhhc8, Zer1, Zfand3, Zfand4,
Zfat, Zfc3h1, Zfhx2, Zfp1003, Zfp1004, Zfp1006, Zfp119a, Zfp119b, Zfp13, Zfp133-ps, Zfp169, Zfp174, Zfp184, Zfp2, Zfp202, Zfp212, Zfp213, Zfp229, Zfp236, Zfp248, Zfp251, Zfp26, Zfp260, Pex1, Zfp27, Zfp273,
Zfp3, Zfp300, Zfp316, Zfp319, Zfp329, Zfp341, Zfp354a, Zfp362, Zfp369, Zfp36l2, Zfp382, Zfp389, Zfp407, Zfp408, Zfp426, Zfp442, Zfp446, Zfp455, Zfp456, Zfp457, Zfp458, Zfp472, Zfp512b, Zfp523, Zfp524,
Zfp54, Zfp551, Zfp553, Zfp560, Zfp563, Zfp568, Zfp579, Zfp59, Zfp595, Zfp599, Zfp619, Zfp62, Zfp623, Zfp65, Zfp653, Zfp661, Zfp672, Zfp677, Zfp689, Zfp69, Zfp696, Zfp729a, Zfp748, Zfp759, Zfp768,
Zfp771, Zfp772, Zfp777, Zfp78, Zfp780b, Zfp786, Zfp800, Zfp808, Zfp809, Zfp810, Zfp839, Zfp84, Zfp850, Zfp873, Zfp882, Zfp93, Zfp932, Zfp933, Zfp934, Zfp935, Zfp937, Zfp939, Zfp946, Zfp953, Zfp958,
Zfp959, Zfp961, Zfp963, Zfp970, Zfp974, Zfp975, Zfpl1, Zfyve16, Zhx2, Zkscan5, Zkscan6, Zmat1, Zmiz2, Zmym2, Zmym3, Zpr1, Zranb3, Zscan29, Zswim8, Zzef1
